Gene set: cation:chloride symporter activity
Species: Homo sapiens
Database: Harmonizome dataset GO Molecular Function Annotations 2015
Description: Catalysis of the transfer of a solute or solutes from one side of a membrane to the other according to the reaction: cation(out) + Cl-(out) = cation(in) + Cl-(in). (Gene Ontology, GO_0015377)
Link: http://amigo.geneontology.org/amigo/term/GO:0015377
Set type: molecular function

Genes (8):
- SLC12A1 (solute carrier family 12 member 1)
- SLC12A2 (solute carrier family 12 member 2)
- SLC12A3 (solute carrier family 12 member 3)
- SLC12A4 (solute carrier family 12 member 4)
- SLC12A5 (solute carrier family 12 member 5)
- SLC12A6 (solute carrier family 12 member 6)
- SLC12A7 (solute carrier family 12 member 7)
- SLC12A9 (solute carrier family 12 member 9)
